TRIP4 (Homo sapiens): relations recorded in MSigDB transcription factor motif sets

TRIP4 has its expression controlled by NHLH1; REPIN1; TCF12.